4-hydroxyproline metabolic process
Homo sapiens, Harmonizome dataset GO Biological Process Annotations 2025

The chemical reactions and pathways involving 4-hydroxyproline, C5H9NO3, a derivative of the amino acid proline. The presence of hydroxyproline is essential to produce stable triple helical tropocollagen, hence the problems caused by ascorbate deficiency in scurvy. This unusual amino acid is also present in considerable amounts in the major glycoprotein of primary plant cell walls. (Gene Ontology, GO_0019471)

Link: http://amigo.geneontology.org/amigo/term/GO:0019471
Set type: biological process
Association: gene-biological process associations from curated gene annotations
Measurement: association by literature curation

Genes (6):
- ALDH4A1 (aldehyde dehydrogenase 4 family member A1)
- EGLN2 (egl-9 family hypoxia inducible factor 2)
- GOT2 (glutamic-oxaloacetic transaminase 2)
- HOGA1 (4-hydroxy-2-oxoglutarate aldolase 1)
- P4HB (prolyl 4-hydroxylase subunit beta)
- PRODH (proline dehydrogenase 1)
